# PMC2849832__F1

Organism: Homo sapiens
Source: Harmonizome dataset PFOCR Pathway Figure Associations 2024
Set type: pathway
Association: protein-pathway associations extracted from figures in published literature
Measurement: association by literature curation

IFNG signaling through the JAK/STAT1 pathway (Pathway Figure Optical Character Recognition, )

Genes (12):
- IRF2 (interferon regulatory factor 2)
- PSMB8 (proteasome 20S subunit beta 8)
- IFNGR2 (interferon gamma receptor 2)
- JAK2 (Janus kinase 2)
- IFNGR1 (interferon gamma receptor 1)
- JAK1 (Janus kinase 1)
- IRF1 (interferon regulatory factor 1)
- IFNG (interferon gamma)
- CDKN1A (cyclin dependent kinase inhibitor 1A)
- PSMB9 (proteasome 20S subunit beta 9)
- STAT1 (signal transducer and activator of transcription 1)
- ICAM1 (intercellular adhesion molecule 1)

Study: PMC2849832
Link: https://pfocr.wikipathways.org/figures/PMC2849832__F1.html
